rRNA (cytosine-C5-)-methyltransferase activity
Xenopus laevis, Gene Ontology annotations

Catalysis of the transfer of a methyl group from S-adenosyl-L-methionine to cytosine to form 5-methylcytosine in small subunit ribosomal RNA.

Identifier: GO:0009383
Parent terms: is a C-methyltransferase activity; is a rRNA (cytosine) methyltransferase activity
Aspect: molecular function
Evidence codes: IEA electronic annotation

Genes annotated directly (1):
- nsun5.L (NOP2/Sun RNA methyltransferase 5 L homeolog): enables, IEA
